Organism: Homo sapiens
Source: Harmonizome dataset GeneRIF Biological Term Annotations
Set type: biological term
Association: gene-biological term associations from literature-supported statements describing functions of genes
Measurement: association by literature curation

Genes (129):
- ITGAM (integrin subunit alpha M)
- LEPR (leptin receptor)
- SOD2 (superoxide dismutase 2)
- MMP9 (matrix metallopeptidase 9)
- ADRB2 (adrenoceptor beta 2)
- IL1B (interleukin 1 beta)
- SELENOP (selenoprotein P)
- IL18 (interleukin 18)
- JUN (Jun proto-oncogene, AP-1 transcription factor subunit)
- MERTK (MER proto-oncogene, tyrosine kinase)
- PROCR (protein C receptor)
- TXN (thioredoxin)
- ADAMTS13 (ADAM metallopeptidase with thrombospondin type 1 motif 13)
- CD40LG (CD40 ligand)
- NOS2 (nitric oxide synthase 2)
- CD6 (CD6 molecule)
- MAPK8 (mitogen-activated protein kinase 8)
- TNFRSF1A (TNF receptor superfamily member 1A)
- TNF (tumor necrosis factor)
- MASP2 (MBL associated serine protease 2)
- IL1RN (interleukin 1 receptor antagonist)
- TIMP1 (TIMP metallopeptidase inhibitor 1)
- FABP1 (fatty acid binding protein 1)
- LYPLA1 (lysophospholipase 1)
- DDAH2 (DDAH family member 2, ADMA-independent)
- IL7 (interleukin 7)
- CSF3 (colony stimulating factor 3)
- CXCL8 (C-X-C motif chemokine ligand 8)
- SDC1 (syndecan 1)
- IRAK1 (interleukin 1 receptor associated kinase 1)
- CASP1 (caspase 1)
- IL10RA (interleukin 10 receptor subunit alpha)
- THPO (thrombopoietin)
- TREM1 (triggering receptor expressed on myeloid cells 1)
- FCN2 (ficolin 2)
- CD86 (CD86 molecule)
- HSPD1 (heat shock protein family D (Hsp60) member 1)
- EDN1 (endothelin 1)
- SAA2 (serum amyloid A2)
- HMOX1 (heme oxygenase 1)
- CST3 (cystatin C)
- LILRB2 (leukocyte immunoglobulin like receptor B2)
- VCAM1 (vascular cell adhesion molecule 1)
- ATG16L1 (autophagy related 16 like 1)
- ANGPT1 (angiopoietin 1)
- MIR122 (microRNA 122)
- FCGR3B (Fc gamma receptor IIIb)
- LCN2 (lipocalin 2)
- XDH (xanthine dehydrogenase)
- GP1BA (glycoprotein Ib platelet subunit alpha)
- CD40 (CD40 molecule)
- AOC3 (amine oxidase copper containing 3)
- IL6 (interleukin 6)
- SIGLEC9 (sialic acid binding Ig like lectin 9)
- SERPINC1 (serpin family C member 1)
- TLR4 (toll like receptor 4)
- PTGDR2 (prostaglandin D2 receptor 2)
- FLT1 (fms related receptor tyrosine kinase 1)
- AVP (arginine vasopressin)
- PROS1 (protein S)
- HSPA1B (heat shock protein family A (Hsp70) member 1B)
- TNFSF10 (TNF superfamily member 10)
- GPX1 (glutathione peroxidase 1)
- AZU1 (azurocidin 1)
- TNFRSF1B (TNF receptor superfamily member 1B)
- TGFBI (transforming growth factor beta induced)
- CXCL1 (C-X-C motif chemokine ligand 1)
- P2RX7 (purinergic receptor P2X 7)
- SERPINE1 (serpin family E member 1)
- CD80 (CD80 molecule)
- CCR3 (C-C motif chemokine receptor 3)
- PDCD1 (programmed cell death 1)
- ADM (adrenomedullin)
- SLC5A1 (solute carrier family 5 member 1)
- VEGFA (vascular endothelial growth factor A)
- S100B (S100 calcium binding protein B)
- CCL5 (C-C motif chemokine ligand 5)
- APLN (apelin)
- TNNT2 (troponin T2, cardiac type)
- HSPA12B (heat shock protein family A (Hsp70) member 12B)
- GRK2 (G protein-coupled receptor kinase 2)
- IRF1 (interferon regulatory factor 1)
- LGR4 (leucine rich repeat containing G protein-coupled receptor 4)
- CRISPLD2 (cysteine rich secretory protein LCCL domain containing 2)
- CALCA (calcitonin related polypeptide alpha)
- CPB2 (carboxypeptidase B2)
- LNPEP (leucyl and cystinyl aminopeptidase)
- MBL2 (mannose binding lectin 2)
- NR3C1 (nuclear receptor subfamily 3 group C member 1)
- MIF (macrophage migration inhibitory factor)
- NOD2 (nucleotide binding oligomerization domain containing 2)
- ACE (angiotensin I converting enzyme)
- HLA-DRA (major histocompatibility complex, class II, DR alpha)
- NLRP1 (NLR family pyrin domain containing 1)
- ITGB2 (integrin subunit beta 2)
- VWF (von Willebrand factor)
- IL10 (interleukin 10)
- CFB (complement factor B)
- NOS3 (nitric oxide synthase 3)
- GRK5 (G protein-coupled receptor kinase 5)
- MAP3K14 (mitogen-activated protein kinase kinase kinase 14)
- RELA (RELA proto-oncogene, NF-kB subunit)
- MIR223 (microRNA 223)
- CP (ceruloplasmin)
- PROZ (protein Z, vitamin K dependent plasma glycoprotein)
- HMGB1 (high mobility group box 1)
- SAA1 (serum amyloid A1)
- CRH (corticotropin releasing hormone)
- KRT18 (keratin 18)
- IRAK3 (interleukin 1 receptor associated kinase 3)
- CRP (C-reactive protein)
- UCP2 (uncoupling protein 2)
- IGF2R (insulin like growth factor 2 receptor)
- CD163 (CD163 molecule)
- ADORA2A (adenosine A2a receptor)
- TLR2 (toll like receptor 2)
- NLRP12 (NLR family pyrin domain containing 12)
- TNNI3 (troponin I3, cardiac type)
- PYCARD (PYD and CARD domain containing)
- MIR499A (microRNA 499a)
- MAP2K3 (mitogen-activated protein kinase kinase 3)
- TNFSF12 (TNF superfamily member 12)
- AGTRAP (angiotensin II receptor associated protein)
- SELE (selectin E)
- STAT1 (signal transducer and activator of transcription 1)
- ANGPT2 (angiopoietin 2)
- PROC (protein C, inactivator of coagulation factors Va and VIIIa)
- NPPB (natriuretic peptide B)
- NFKB1 (nuclear factor kappa B subunit 1)

Gene list: septic
